# manganese ion transmembrane transporter activity

Organism: Dictyostelium discoideum
Source: Gene Ontology annotations
Aspect: molecular function
Evidence codes: IBA biological aspect of ancestor; IEA electronic annotation

Enables the transfer of manganese (Mn) ions from one side of a membrane to the other.

Genes annotated directly (6):
- DDB_G0275815 (natural resistance-associated macrophage protein): enables, IBA
- DDB_G0277181 (hypothetical protein): enables, IEA
- DDB_G0289707 (DUF125 family protein): enables, IEA
- DDB_G0289715 (hypothetical protein): enables, IEA
- nramp1 (natural resistance-associated macrophage protein): enables, IBA
- zntA (zinc transporter): enables, IBA

Identifier: GO:0005384
Parent terms: is a transition metal ion transmembrane transporter activity
